RAB11B-AS1
Homo sapiens, Enrichr library lncHUB lncRNA Co-Expression

Set type: genes whose expression correlates most with the named gene across public RNA-seq samples
Resource: https://amp.pharm.mssm.edu/lnchub/

Genes (100):
CCL16 PEX16 DCXR RGN GCAT CA5A SIL1 SELENOO MST1 ZNF414 C17orf100 SDSL HSD17B8 PEX11G PLA2G12B APOC2 PEMT ASGR2 OCEL1 RAB11B PCYT2 FMC1 DDTL ETFB CFHR2
RBP4 GAMT C8G FAHD2A ZNF784 GLYCTK GCDH ZNF653 F12 MASP2 PPP6R2 SLC66A2 MPND FIS1 NR1I3 FAM174C TAF6L HAGH MGMT APOC3 ZNF563 PXMP2 ITIH1 UQCRQ CPB2
ZNF524 A1BG PAOX SLC27A5 TMEM205 CCDC159 FUOM C4BPB SARDH APOC4 F2 GOLT1A ACBD4 MAT1A ITIH4 CDO1 ADH1A NDUFS7 MRPL54 HINT2 ECSIT AMBP GRHPR MARCHF2 GALK1
DLEC1 TXNRD2 WDR83 HPX MMAB ASGR1 TMEM161A ENDOG SLC25A42 AGXT SAT2 GALT APOC4-APOC2 ACAA1 DGCR6L USE1 PROC HMGCL ANG HAO1 HPR ALKBH7 NDUFA7 APOC1 DDT
